neuronal ceroid lipofuscinosis 1
Xenopus laevis, Alliance of Genome Resources disease annotations

A neuronal ceroid lipofuscinosis that is characterized by variable age of onset of symptoms (progressive dementia, seizures, and progressive visual failure) and lipopigment pattern of granular osmiophilic deposits, and has material basis in homozygous or compound heterozygous mutation in the PPT1 gene on chromosome 1p34.

Identifier: DOID:0110721
Synonyms: CLN1; INCL; infantile neuronal ceroid lipofuscinosis (INCL); neuronal ceroid lipofuscinosis 1, infantile; neuronal ceroid lipofuscinosis 1, variable age of onset; neuronal ceroid lipofuscinosis, infantile
Parent terms: is a autosomal recessive disease; is a neuronal ceroid lipofuscinosis
Evidence codes: IEA electronic annotation

Associated genes (2):
- ppt1.L (palmitoyl-protein thioesterase 1 L homeolog): implicated via orthology, IEA based on PPT1 (Hsa)
- ppt1.S (palmitoyl-protein thioesterase 1 S homeolog): implicated via orthology, IEA based on PPT1 (Hsa)
